Organism: Homo sapiens
Source: Probes & Drugs

Targets (6):
- RAB9A (RAB9A, member RAS oncogene family): biochemical pActivity 5.85
- CDK5 (cyclin dependent kinase 5): biochemical pActivity 4.76
- PHKA2 (phosphorylase kinase regulatory subunit alpha 2): biochemical pActivity 5.5
- NPC1 (NPC intracellular cholesterol transporter 1): biochemical pActivity 6.3
- RORC (RAR related orphan receptor C): biochemical pActivity 4.78
- CDK5R1 (cyclin dependent kinase 5 regulatory subunit 1): biochemical pActivity 4.76

Compound: PD231870
